hypoactive sexual desire disorder
Homo sapiens, Harmonizome dataset DISEASES Text-mining Gene-Disease Association Evidence Scores

Set type: disease
Association: gene-disease associations from automated text-mining of biomedical literature
Measurement: association by text-mining

Genes (12):
HTR1A SHBG MC4R PDE5A AP1G1 HSD17B2 HTR2A HSD17B1 SULT2A1 ARSH ESR1 AR
